# muc18

Organism: Homo sapiens
Source: Harmonizome dataset GeneRIF Biological Term Annotations
Set type: biological term
Association: gene-biological term associations from literature-supported statements describing functions of genes
Measurement: association by literature curation

Genes (7):
- ATF3 (activating transcription factor 3)
- ID1 (inhibitor of DNA binding 1)
- IL13 (interleukin 13)
- ITGAV (integrin subunit alpha V)
- ITGB4 (integrin subunit beta 4)
- MCAM (melanoma cell adhesion molecule)
- MYC (MYC proto-oncogene, bHLH transcription factor)
